Transcription factor: ZNF267 (zinc finger protein 267)
Species: Homo sapiens
Database: ChEA3 tissue library, retina
Content: genes co-expressed with the factor in samples of this tissue

Co-expressed genes (300):
LRRC69, POLR1G, MATN3, MIOX, MTND4P30, CAGE1, RPL5P29, LDHBP1, HMGB1P21, LCK, PTPN7, RP11-224O19.5, RP11-77H9.1, ATP8B4, BEND2, RP11-570L14.1, FCER2, RP11-432M8.18, RPS2P45, NLRP12, FCRL6, AC074019.2, MC5R, CXADRP3, IGHVII-20-3,
USP29, DDX3P3, CFAP97D1, HSPE1P10, NDE1P2, EXD1, CIROZ, HMGB1P37, NPC1L1, AC107081.1, DPPA2, CRIPTO3, RP11-266L9.1, ARGFXP2, TSGA13, MAP2K4P1, RP11-510I21.1, SPATA31G1, RP11-467J12.4, TPRG1, RP11-382N13.1, RP11-719K4.7, TNFSF14, RP11-178C3.6, MS4A1,
SPATA31C1, FAM9B, RPS20P20, RP11-325E5.4, RP11-760D2.13, OOSP2, C3orf86P, A1CF, RPS2P44, MTATP6P13, RP11-696N14.3, TRIM51BP, IL2RB, NPM1P23, ASS1P12, C8A, RP11-114G11.3, GAPDHP70, CCR5, MTCO2P17, MTCO3P5, RP11-69H7.2, SLC5A12, DPEP2, MTND6P10,
OR4C7P, SPACA7, INGX, HNRNPA3P2, B3GNT6, ADAM18, FPR2, PIK3R6, TRBV14, AC005077.8, ALLC, HSPA8P13, RP1-190J20.2, CLEC4C, RP11-344N17.15, SLC35F3, ZNF479, RP11-153M3.1, AC015922.5, OR10Q2P, CASP5, FTLP6, RP11-548K12.1, MTCO2P9, OR2B11,
ANP32BP1, HNRNPA3P11, HNRNPA1P12, THUMPD3P1, KLK1, SPZ1, AC092578.1, TNFSF8, GFRAL, MTND3P7, DEFB129, RPL32P34, CCDC169-SOHLH2, RP11-726G23.12, KB-1433G4.1, MTND6P5, GLULP3, AC113618.2, CLEC1B, HNRNPA1P1, RP11-46I8.1, VIL1, MTND6P2, SEMG2, RP4-775C13.1,
KLK4, RP4-673D20.3, TERB1, MTND5P7, EIF4BP8, RP11-189G24.2, MRRFP1, RP11-526D8.7, ANTXRL, MTND2P22, ATP8A2P3, OR2M7, HMGA1P6, SSX1, GOLGA6D, IQCH, RPS7P12, RPL3P12, AL133244.1, COX6CP15, C11orf40, RP13-157F18.2, SDR42E2, ICOS, GEMIN6,
MTND4P10, RP4-592A1.2, RP4-614C10.3, RP11-226P1.1, EFCAB8, KCNH4, MTND4LP10, RP11-1109M24.7, RP11-804M7.1, RP1-191J18.65, C8orf74, HNRNPA1P42, RP11-568G20.2, CLCN1, MTND3P25, LA16C-60G3.7, MAGEA11, CACYBPP1, HSPE1P16, ALG1L2, CASP1P2, CTD-3051L14.14, OR5B1P, MTND2P9, RP11-449H3.1,
SHC1P2, OR4A2P, RP11-1J11.1, HNRNPA1P37, RP11-163O19.16, MTCO2P18, UBE2HP1, TRIM51FP, RP11-79M21.3, MTCO2P1, RP11-200A13.2, ICAM4, HMGB3P11, AC007238.1, RP11-146P2.1, GPR3, TBC1D21, MTND4LP2, CUBNP2, ACSM5, NF1P10, MTND2P14, RP11-1217F2.19, PRPF19P1, CCDC63,
AKAP17BP, IGHV3OR16-10, LARP1P1, CD1B, HSPD1P2, AC018512.1, SRFBP1, FAM227B, OR7E59P, OR5BE1P, CABYRP1, CTD-2014N11.3, OR5AM1P, MTCO1P22, RP11-463C8.5, OR52A1, OR11H13P, RP11-864N7.1, DNM1P34, SERPINB4, SPATA31D3, MTND4P17, DUX4L13, CYP3A43, OR7E106P,
SERBP1P1, CH17-132F21.4, RP11-477J21.2, XXBAC-BPG637J10.3, AC097499.2, RP11-654F3.1, IGHVII-23-1, APOC4-APOC2, CTB-152G17.4, IPCEF1, RP11-172C16.4, AC002543.2, RP11-1072N2.2, HNRNPA1P71, CD163L1, IGKV1D-37, MTCO3P22, COX5BP3, OR1J1, AC115115.4, RP11-328C8.2, RSL24D1P2, SOST, RPA2P2, MMP13,
KRT126P, MTND1P18, HNRNPA1P67, IGKV5-2, IGKV2D-30, AC016629.7, ODCP, ACTBP9, OR6X1, CD200R1L, OR6P1, CHTF8P1, AC005094.2, RPL34P3, RP4-710L4.2, ASTL, MTCO2P8, USP24P1, RP11-114H24.2, MTND4P31, MTND4LP3, SPATA31A7, SNRPGP12, CYP2A6, PRAMEF20,
RP1-228P16.7, TRAV8-7, AC010967.1, PDLIM1P2, EIF4A2P2, OR10P1, CFHR5, IGBP1P5, MAGEB18, UBE2L5, CYLC1, RP11-548K12.2, MTND4P26, CDCA4P4, SRRM1P3, AGMO, CSTL1, KLHL2P1, LRRC53, OR51A4, LARP7P4, POLR3GP2, RP3-347M6.2, CXorf51B, OVCH1
